Organism: Rattus norvegicus
Source: Rat Genome Database disease ontology annotations
Evidence codes: ISO sequence orthology

Genes annotated directly (20):
- Ace (angiotensin I converting enzyme): ISO from CTD PMID:15331425
- Agt (angiotensinogen): ISO from CTD PMID:17502491
- Cacnb2 (calcium voltage-gated channel auxiliary subunit beta 2): ISO from ClinVar PMID:20817017
- Csrp3 (cysteine and glycine rich protein 3): ISO from ClinVar PMID:12507422
- Dsp (desmoplakin): ISO from ClinVar PMID:25741868
- Kcnh2 (potassium voltage-gated channel subfamily H member 2): ISO from ClinVar PMID:15840476
- Lmna (lamin A/C): ISO from ClinVar PMID:10814726
- Map2k5 (mitogen activated protein kinase kinase 5): ISO PMID:11387209
- Mybpc3 (myosin binding protein C3): ISO from ClinVar PMID:15519027
- Myh7 (myosin heavy chain 7): ISO from ClinVar PMID:25741868
- Mylk2 (myosin light chain kinase 2): ISO from ClinVar PMID:25741868
- Mypn (myopalladin): ISO from ClinVar PMID:25741868
- Nebl (nebulette): ISO from ClinVar PMID:24033266
- Npr1 (natriuretic peptide receptor 1): ISO PMID:9405681
- Nrap (nebulin-related anchoring protein): ISO from ClinVar
- Otc (ornithine transcarbamylase): ISO PMID:17262046
- Pkp2 (plakophilin 2): ISO from ClinVar PMID:15489853
- Ryr2 (ryanodine receptor 2): ISO from ClinVar PMID:12459180
- Scn5a (sodium voltage-gated channel alpha subunit 5): ISO from ClinVar PMID:19167345; ISO from ClinVar PMID:20129283
- Trpm4 (transient receptor potential cation channel, subfamily M, member 4): ISO from ClinVar PMID:25741868; ISO from CTD PMID:30391667

Shown not to apply (1):
- Anxa5 (annexin A5): no association, ISO PMID:16025836

Further genes annotated to more specific terms (58):
Slc25a4, Scn4a, Snta1, Chrna7, Calm2, Hcn4, Dyrk1a, Gabrb3, Myom2, Flna, Ankrd11, Gja1, Flnc, Kcnj2, Scn1b, Ppa2, Scn4b, Brpf1, Kng1, Itgb3, Tnni3, Slc6a4, Cacna1a, Clcf1, Acsl3,
Myh6, Rbm20, Vhl, Kcne1, Alg13, Myl2, Scn10a, Tcf4, Klhl7, Scn1a, Kcnq1, Gpd1l, Jup, Akap10, Tmem43, Depdc5, Cacna1c, Ttn, Sp4, Pdha1, mt-Nd1, Scn8a, Il6, Adra2b, Apob,
Ank2, Kng2, Crlf1, Vegfa, Tspyl1, Nod2, Chrnb2, Tnnt2

Disease: Sudden Death
The abrupt cessation of all vital bodily functions, manifested by the permanent loss of total cerebral, respiratory, and cardiovascular functions.
Identifier: DOID:9007820
Parent terms: is a Death
Child terms with annotated genes: cold-induced sweating syndrome (4); Familial Sudden Death (5); sudden infant death syndrome (30); Sudden Cardiac Death (35)
